Organism: Homo sapiens
Source: Enrichr library PFOCR Pathways 2023
Set type: genes read from a pathway figure of a published paper
Resource: https://pfocr.wikipathways.org/

Genes (37):
- ATM (ATM serine/threonine kinase)
- ATR (ATR checkpoint kinase)
- BAD (BCL2 associated agonist of cell death)
- BAX (BCL2 associated X, apoptosis regulator)
- BCL2 (BCL2 apoptosis regulator)
- BID (BH3 interacting domain death agonist)
- BRCA1 (BRCA1 DNA repair associated)
- CBL (Cbl proto-oncogene)
- CCND1 (cyclin D1)
- CD2 (CD2 molecule)
- CRK (CRK proto-oncogene, adaptor protein)
- CYCS (cytochrome c, somatic)
- DAXX (death domain associated protein)
- FADD (Fas associated via death domain)
- FAS (Fas cell surface death receptor)
- FOXO1 (forkhead box O1)
- FYN (FYN proto-oncogene, Src family tyrosine kinase)
- GRP (gastrin releasing peptide)
- IRS1 (insulin receptor substrate 1)
- JUN (Jun proto-oncogene, AP-1 transcription factor subunit)
- LEF1 (lymphoid enhancer binding factor 1)
- MAX (MYC associated transcriptional regulator X)
- MDM2 (MDM2 proto-oncogene)
- MYC (MYC proto-oncogene, bHLH transcription factor)
- NCSTN (nicastrin)
- RBL1 (RB transcriptional corepressor like 1)
- RHO (rhodopsin)
- SMAD4 (SMAD family member 4)
- SMAD6 (SMAD family member 6)
- SMAD7 (SMAD family member 7)
- SRC (SRC proto-oncogene, non-receptor tyrosine kinase)
- STK36 (serine/threonine kinase 36)
- SUFU (SUFU negative regulator of hedgehog signaling)
- TCF3 (transcription factor 3)
- TCF4 (transcription factor 4)
- UNK (unk zinc finger)
- WNT1 (Wnt family member 1)

Gene set: PMC5559174 F7
Study: PMC5559174
